Organism: Canis lupus familiaris
Source: Gene Ontology annotations
Aspect: cellular component
Evidence codes: IBA biological aspect of ancestor; IEA electronic annotation

Genes annotated directly (6):
- CLTC (clathrin heavy chain): is active in, IBA | located in, IEA
- LMBRD1 (LMBR1 domain containing 1): located in, IEA
- RAB35 (RAB35, member RAS oncogene family): located in, IEA
- MYO1E (myosin IE): colocalizes with, IEA
- INPP5F (inositol polyphosphate-5-phosphatase F): located in, IEA
- CLTCL1 (clathrin heavy chain like 1): is active in, IBA | located in, IEA

Further genes annotated to more specific terms (7):
AP2M1, AP2B1, STON1, SLC18A3, TBC1D5, AP2A1, AP2A2

GO term: clathrin-coated endocytic vesicle
A clathrin-coated, membrane-bounded intracellular vesicle formed by invagination of the plasma membrane around an extracellular substance.
Identifier: GO:0045334
Parent terms: is a clathrin-coated vesicle; is a endocytic vesicle
Child terms with annotated genes: clathrin-coated endocytic vesicle membrane (7)
